GO term: cysteine-type carboxypeptidase activity
Species: Caenorhabditis elegans
Database: Gene Ontology annotations
Description: Catalysis of the hydrolysis of a single C-terminal amino acid residue from a polypeptide chain by a mechanism in which the sulfhydryl group of a cysteine residue at the active center acts as a nucleophile.
Identifier: GO:0016807
Parent terms: is a carboxypeptidase activity; is a cysteine-type exopeptidase activity
Aspect: molecular function
Evidence codes: IBA biological aspect of ancestor; IEA electronic annotation; ISS sequence or structural similarity

Genes annotated directly (3):
- Y55F3AM.9 (Ubiquitin carboxyl-terminal hydrolase): enables, IBA
- cpz-2 (cathepsin X): enables, IEA
- cpz-1 (Cathepsin Z-1): enables, IEA; ISS
